Organism: Homo sapiens
Source: Alliance of Genome Resources disease annotations
Evidence codes: IAGP association of genotype and phenotype

Associated genes (1):
- PEX6 (peroxisomal biogenesis factor 6): implicated, IAGP

Disease: peroxisome biogenesis disorder 4A
A Zellweger syndrome that has material basis in homozygous or compound heterozygous mutation in the PEX6 gene on chromosome 6p21.1.
Identifier: DOID:0080479
Synonyms: PBD4A; PEROXISOME BIOGENESIS DISORDER 4A (ZELLWEGER); peroxisome biogenesis disorder, complementation group 4
Parent terms: is a peroxisomal biogenesis disorder; is a Zellweger syndrome
